TG(20:3n6/20:0/18:3(9Z,12Z,15Z))
Homo sapiens, Harmonizome dataset HMDB Metabolites of Enzymes

Link: http://www.hmdb.ca/metabolites/HMDB53706
Set type: metabolite
Association: protein-metabolite associations by manual literature curation
Measurement: association by literature curation

Genes (34):
- PNLIP (pancreatic lipase)
- APOC3 (apolipoprotein C3)
- APOA1 (apolipoprotein A1)
- MOGAT1 (monoacylglycerol O-acyltransferase 1)
- CPT1A (carnitine palmitoyltransferase 1A)
- SLC27A1 (solute carrier family 27 member 1)
- PNLIPRP1 (pancreatic lipase related protein 1)
- LIPA (lipase A, lysosomal acid type)
- P4HB (prolyl 4-hydroxylase subunit beta)
- DGAT2 (diacylglycerol O-acyltransferase 2)
- APOE (apolipoprotein E)
- LIPE (lipase E, hormone sensitive type)
- MGLL (monoglyceride lipase)
- PNPLA3 (patatin like domain 3, 1-acylglycerol-3-phosphate O-acyltransferase)
- PNPLA4 (patatin like domain 4, phospholipase and triacylglycerol lipase)
- MOGAT3 (monoacylglycerol O-acyltransferase 3)
- APOB (apolipoprotein B)
- LPL (lipoprotein lipase)
- CD36 (CD36 molecule (CD36 blood group))
- CES1 (carboxylesterase 1)
- CETP (cholesteryl ester transfer protein)
- DGAT1 (diacylglycerol O-acyltransferase 1)
- MTTP (microsomal triglyceride transfer protein)
- PNLIPRP2 (pancreatic lipase related protein 2 (gene/pseudogene))
- CEL (carboxyl ester lipase)
- CPT2 (carnitine palmitoyltransferase 2)
- LIPF (lipase F, gastric type)
- MOGAT2 (monoacylglycerol O-acyltransferase 2)
- LIPG (lipase G, endothelial type)
- PLB1 (phospholipase B1)
- APOA5 (apolipoprotein A5)
- CPT1B (carnitine palmitoyltransferase 1B)
- LIPC (lipase C, hepatic type)
- APOA4 (apolipoprotein A4)
